# galactosylceramidase activity

Organism: Macaca mulatta
Source: Gene Ontology annotations
Aspect: molecular function
Evidence codes: EXP inferred from experiment; IBA biological aspect of ancestor; IEA electronic annotation; ISS sequence or structural similarity

Catalysis of the reaction: D-galactosyl-N-acylsphingosine + H2O = D-galactose + N-acylsphingosine.

Genes annotated directly (1):
- GALC (galactosylceramidase): enables, EXP PMID:9192853; IEA; IBA; ISS

Genes annotated directly: enables, IEA (4):
- GBA1 (glucosylceramidase beta 1)
- GBA2 (glucosylceramidase beta 2)
- GBA3 (glucosylceramidase beta 3)
- LCTL (lactase like)

Identifier: GO:0004336
Parent terms: is a glycosylceramidase activity
